Organism: Homo sapiens
Source: miEAA, miRTarBase mature

microRNAs (49):
hsa-let-7a-3p, hsa-let-7b-3p, hsa-let-7f-1-3p, hsa-let-7f-2-3p, hsa-miR-106b-5p, hsa-miR-1185-1-3p, hsa-miR-1185-2-3p, hsa-miR-1264, hsa-miR-1277-5p, hsa-miR-133a-3p, hsa-miR-138-5p, hsa-miR-145-5p, hsa-miR-17-5p, hsa-miR-183-5p, hsa-miR-18a-3p, hsa-miR-190a-3p, hsa-miR-192-5p, hsa-miR-193b-3p, hsa-miR-208a-5p, hsa-miR-208b-5p, hsa-miR-20a-5p, hsa-miR-20b-5p, hsa-miR-223-5p, hsa-miR-297, hsa-miR-3124-3p,
hsa-miR-3191-5p, hsa-miR-34a-5p, hsa-miR-375-3p, hsa-miR-3924, hsa-miR-4264, hsa-miR-4694-5p, hsa-miR-4768-3p, hsa-miR-4789-5p, hsa-miR-4797-3p, hsa-miR-5009-3p, hsa-miR-5011-5p, hsa-miR-511-3p, hsa-miR-516a-3p, hsa-miR-516b-3p, hsa-miR-519d-3p, hsa-miR-5571-5p, hsa-miR-5579-3p, hsa-miR-5580-3p, hsa-miR-567, hsa-miR-590-3p, hsa-miR-6885-3p, hsa-miR-7162-5p, hsa-miR-93-5p, hsa-miR-98-3p

microRNA set: SENP1
